X ray resistance: increased
Saccharomyces cerevisiae S288C, Saccharomyces Genome Database phenotype annotations

The level of resistance to X ray exposure.

Genes whose perturbation gives this phenotype (10):
- INO80 (chromatin-remodeling ATPase INO80): null, classical genetics, 400 Gy PMID:20674516
- DCC1 (Dcc1p): null, classical genetics PMID:15371366; null, homozygous diploid PMID:15371366
- MDM20 (Mdm20p): null, classical genetics PMID:15371366; null, homozygous diploid PMID:15371366
- NAT3 (peptide alpha-N-acetyltransferase complex B subunit NAT3): null, classical genetics PMID:15371366; null, homozygous diploid PMID:15371366
- SPT20 (Spt20p): null, classical genetics PMID:15371366; null, homozygous diploid PMID:15371366
- SPT10 (Spt10p): null, classical genetics, sensitivity; 2-fold increase PMID:17078097
- HFI1 (Hfi1p): null, classical genetics PMID:15371366; null, homozygous diploid PMID:15371366
- SPT7 (SAGA histone acetyltransferase complex subunit SPT7): null, classical genetics PMID:15371366; null, homozygous diploid PMID:15371366
- DOT1 (histone methyltransferase DOT1): null, classical genetics PMID:15371366; null, homozygous diploid PMID:15371366
- EAF1 (Eaf1p): null, classical genetics PMID:15371366; null, homozygous diploid PMID:15371366
